postsynaptic actin cytoskeleton organization
Rattus norvegicus, Gene Ontology annotations

A process that is carried out at the cellular level which results in the assembly, arrangement of constituent parts, or disassembly of cytoskeletal structures comprising actin filaments and their associated proteins in the postsynaptic actin cytoskeleton.

Identifier: GO:0098974
Parent terms: is a actin cytoskeleton organization; is a postsynaptic cytoskeleton organization
Aspect: biological process
Evidence codes: EXP inferred from experiment; IBA biological aspect of ancestor; IDA direct assay; IEA electronic annotation; IMP mutant phenotype; ISO sequence orthology

Genes annotated directly (13):
- Dbn1 (drebrin 1): involved in, IDA (occurs in glutamatergic synapse; occurs in hippocampal formation) PMID:12878700; IMP (occurs in glutamatergic synapse; occurs in hippocampal formation) PMID:12878700; IBA
- Wasl (WASP like actin nucleation promoting factor): involved in, EXP (occurs in glutamatergic synapse; occurs in hippocampal formation) PMID:18430734; IDA (occurs in glutamatergic synapse; occurs in hippocampal formation) PMID:18430734; IMP (occurs in glutamatergic synapse; occurs in hippocampal formation) PMID:18430734
- Sipa1l1 (signal-induced proliferation-associated 1 like 1): involved in, IDA (occurs in glutamatergic synapse; occurs in hippocampal formation) PMID:11502259; IMP (occurs in glutamatergic synapse; occurs in hippocampal formation) PMID:11502259
- Rac3 (Rac family small GTPase 3): involved in, IEA; ISO
- Farp1 (FERM, ARH/RhoGEF and pleckstrin domain protein 1): involved in, IDA (occurs in glutamatergic synapse; occurs in hippocampal formation) PMID:23209303; IMP (occurs in glutamatergic synapse; occurs in hippocampal formation) PMID:23209303
- Actr3 (actin related protein 3): involved in, IDA (occurs in glutamatergic synapse; occurs in hippocampal formation) PMID:18430734; IMP (occurs in glutamatergic synapse; occurs in hippocampal formation) PMID:18430734
- Dbnl (drebrin-like): involved in, IDA (occurs in glutamatergic synapse; occurs in hippocampal formation) PMID:18829961; IMP (occurs in glutamatergic synapse; occurs in hippocampal formation) PMID:18829961; IBA
- Adgrb1 (adhesion G protein-coupled receptor B1): involved in, IDA (occurs in glutamatergic synapse; occurs in hippocampal formation) PMID:23595754; IMP (occurs in glutamatergic synapse; occurs in hippocampal formation) PMID:23595754
- Arf1 (ARF GTPase 1): involved in, IDA (occurs in glutamatergic synapse; occurs in hippocampal formation) PMID:23889934; IMP (occurs in glutamatergic synapse; occurs in hippocampal formation) PMID:23889934
- Rac1 (Rac family small GTPase 1): involved in, EXP (occurs in GABA-ergic synapse; occurs in hippocampal formation) PMID:25284783; IDA (occurs in GABA-ergic synapse; occurs in hippocampal formation) PMID:25284783; IMP (occurs in GABA-ergic synapse; occurs in hippocampal formation) PMID:25284783
- Ppp1r9a (protein phosphatase 1, regulatory subunit 9A): involved in, IDA (occurs in glutamatergic synapse; occurs in hippocampal formation) PMID:15473970; IMP (occurs in glutamatergic synapse; occurs in hippocampal formation) PMID:15473970
- Arhgef7 (Rho guanine nucleotide exchange factor 7): involved in, IDA (occurs in GABA-ergic synapse; occurs in hippocampal formation) PMID:25284783; IMP (occurs in GABA-ergic synapse; occurs in hippocampal formation) PMID:25284783
- Frmpd4 (FERM and PDZ domain containing 4): involved in, IDA (occurs in glutamatergic synapse; occurs in hippocampal formation) PMID:19118189; IMP (occurs in glutamatergic synapse; occurs in hippocampal formation) PMID:19118189

Genes annotated directly: involved in, IEA (8):
LOC102552318, Actb, Camk2b, Actg1l1, Actbl2, Actn4, Actg1, Actn2

Genes annotated directly: involved in, ISO (9):
Ezr Myh10 Srcin1 Wasf2 Nos1ap Abi2 Sh3gl2 Cpne6 Rock2
